generalized amyotrophy
Homo sapiens, Harmonizome dataset HPO Gene-Disease Associations

Generalized (diffuse, unlocalized) amyotrophy (muscle atrophy) affecting multiple muscles. (Human Phenotype Ontology, HP_0003700)

Link: http://compbio.charite.de/hpoweb/showterm?id=HP:0003700
Set type: phenotype
Association: gene-phenotype associations by mapping disease genes to disease phenotypes
Measurement: association by data aggregation

Genes (22):
ACADSB, BAG3, BIN1, COL6A1, COL6A2, COL6A3, DNA2, DOK7, LAMP2, LMNA, MGME1, MYH7, NAGA, POLG, PUS1, RAPSN, SELENON, SLC16A2, SLC52A2, TIMM8A, TK2, YARS2
